Organism: Canis lupus familiaris
Source: Gene Ontology annotations
Aspect: biological process
Evidence codes: IBA biological aspect of ancestor; IEA electronic annotation

Genes annotated directly (4):
- ANXA2 (annexin A2): involved in, IBA
- F12 (coagulation factor XII): involved in, IEA
- LOC100687983 (annexin A2-like): involved in, IBA
- PLGRKT (plasminogen receptor with a C-terminal lysine): involved in, IEA; IBA

GO term: positive regulation of plasminogen activation
Any process that increases the rate, frequency or extent of plasminogen activation. Plasminogen activation is the process in which plasminogen is processed to plasmin.
Identifier: GO:0010756
Parent terms: is a regulation of plasminogen activation; is a positive regulation of protein processing
Regulates: positively regulates plasminogen activation
